Disease: palmoplantar keratosis
Species: Danio rerio
Database: Alliance of Genome Resources disease annotations
Description: A keratosis characterized by abnormal thickening of the palms and the soles.
Identifier: DOID:3390
Synonyms: Hyperkeratosis Palmaris et Plantaris; Keratosis Palmaris et Plantaris; Palmoplantar Keratoderma; Palmoplantar Keratodermas; palmo-plantar keratodermas; Palmoplantar Keratoses
Parent terms: is a keratosis; is a Genetic Skin Diseases
Child terms with annotated genes: nonepidermolytic palmoplantar keratoderma (16); Bart-Pumphrey syndrome (1); CEDNIK syndrome (1); punctate palmoplantar keratoderma (1); inflammatory poikiloderma with hair abnormalities and acral keratoses (1); keratosis palmoplantaris striata (7); Vohwinkel syndrome (1); palmoplantar keratoderma-deafness syndrome (1); Naegeli-Franceschetti-Jadassohn syndrome (7); Schopf-Schulz-Passarge syndrome (1); mutilating palmoplantar keratoderma with periorificial keratotic plaques (2); Papillon-Lefevre disease (1); Diffuse Palmoplantar Keratoderma (4); Alopecia Congenita Keratosis Palmoplantaris (2)
Evidence codes: IEA electronic annotation

Associated genes (7):
- jupa (junction plakoglobin a): implicated via orthology, IEA based on JUP (Hsa)
- gja1a (gap junction protein alpha 1a): implicated via orthology, IEA based on GJA1 (Hsa)
- jupb (junction plakoglobin b): implicated via orthology, IEA based on JUP (Hsa)
- gja1b (gap junction protein alpha 1b): implicated via orthology, IEA based on GJA1 (Hsa)
- tuft1b (tuftelin 1b): implicated via orthology, IEA based on Tuft1 (Mmu)
- tuft1a (tuftelin 1a): implicated via orthology, IEA based on Tuft1 (Mmu)
- krt18a.2 (keratin 18a, tandem duplicate 2): implicated via orthology, IEA based on KRT9 (Hsa)

Further genes annotated to more specific terms (24):
zgc:158846, krt5, krt92, krt97, krt8, perp, dsg2.1, krt91, snap29, krt15, dspa, krt17, ltv1, aagab, cyt1, dspb, ctsc, kank2, gjb8, wnt10a, mbtps2, dsg2l, krt96, cyt1l
